microRNA set: RP11-282D2.3
Species: Homo sapiens
Database: miEAA, NPInter mature

microRNAs (1):
hsa-miR-106a-3p
